Set: preeclampsia, dataset: 8nbky
Species: Homo sapiens
Database: Enrichr library Enrichr Users Contributed Lists 2020
Set type: gene lists contributed by users
Resource: https://maayanlab.cloud/Enrichr

Genes (195):
RUNX2, SCGB3A1, ENOX2, LBH, UQCRH, PALM, GRM7, TRPV5, MS4A8, VWDE, KRTAP10-1, EDN3, PHLDA2, MUC3A, KRTAP10-12, CCDC157, KXD1, TOX4, KRTAP10-9, RIMBP3C, ACD, RPS6KA1, B3GAT1, SMPDL3A, SLC27A3,
FLII, BFSP1, BHLHA15, SPRR4, EIF2B2, RGS10, MVB12A, GNAT1, UNC5A, TSHB, ADAMTS15, SCNN1B, ACTN3, IPCEF1, FICD, RNF121, ECE2, PRDM16, MACF1, MAP3K3, BST1, SS18, RIMBP3B, MS4A18, P2RX2,
SLC15A1, PTS, TTLL3, KRTAP9-2, POLR2G, CNP, KRTAP9-9, NANOG, WBP1L, SLC52A1, DEFB128, MTRNR2L3, OVOL1, KRTAP9-4, KRT74, RFPL1, MTRNR2L7, PAN3, RFPL2, KIAA2013, PEX12, POU6F2, BMP1, KRTAP9-3, LY6H,
FLT1, ITIH1, RFPL3, VARS2, TCP11X2, MTRNR2L11, MMEL1, GPX2, KRTAP10-6, MTRNR2L2, ACOX2, MAPKAPK3, PAX8, CATSPERH, KRTAP10-8, OTOP2, RRAGB, RAB11FIP1, KRTAP10-11, CD7, RASGRP4, CILP2, MFHAS1, ZNF281, FER1L5,
SLC6A17, CYSTM1, ADAMTS8, TNFRSF14, FA2H, MRPL39, ANKRD16, ADAMTS20, STARD9, CAMK2B, SLC35A2, DTX4, NDUFAF6, SLC4A1, STMN3, MTRNR2L1, MTHFSD, MON1A, KRTAP10-2, PKNOX1, TMEM130, CD36, MTRNR2L4, B3GAT3, DDX19B,
CLYBL, GUCA2A, SLC13A3, KRTAP10-4, DACT1, UNG, MISP, CARHSP1, STAMBPL1, PRKAG3, RIMBP3, KRTAP10-10, LARP1B, SHC2, CD40, RFPL4AL1, ZC3H10, MUC3B, OPRL1, TMBIM1, KRTAP9-7, SPEG, KRTAP9-8, FAH, RFPL4A,
GLRX, LRRC75A, TMEM213, ZMYND8, OPRD1, CTSZ, NWD1, KRTAP9-6, HNF1A, TRIM25, KCND2, YBX2, KRTAP10-3, NANOGP1, RASL10A, OTUB1, MTRNR2L10, RASL11A, RBM12, MFSD2B, NANOGP8, NFIB, KRTAP10-5, SUPT5H, POU3F2,
IFNGR2, TOR1AIP1, SAMD4B, MTRNR2L13, NUDT8, KDM7A, SAPCD2, TET3, DUSP7, PEMT, MYO18A, RNASE6, MAP3K6, MTRNR2L5, MSGN1, UQCRHL, PLXDC2, SLC52A2, RGMA, FRS3
